microRNA set: retinal metabolic process (GO:0042574)
Species: Homo sapiens
Database: miEAA, GO Annotations indirect mature

microRNAs (355):
hsa-miR-6799-5p, hsa-let-7f-1-3p, hsa-miR-6890-3p, hsa-miR-376a-3p, hsa-miR-4505, hsa-miR-6760-3p, hsa-miR-1185-1-3p, hsa-miR-148b-5p, hsa-miR-3666, hsa-miR-888-3p, hsa-miR-548au-5p, hsa-miR-378h, hsa-miR-7856-5p, hsa-miR-411-5p, hsa-miR-4732-3p, hsa-miR-9-5p, hsa-miR-557, hsa-miR-181a-2-3p, hsa-miR-4263, hsa-miR-204-3p, hsa-miR-548au-3p, hsa-miR-603, hsa-miR-519c-3p, hsa-miR-6874-3p, hsa-miR-6778-3p,
hsa-miR-148a-5p, hsa-miR-7705, hsa-miR-4782-3p, hsa-miR-591, hsa-miR-6506-5p, hsa-miR-3148, hsa-miR-3662, hsa-miR-21-5p, hsa-miR-3675-3p, hsa-miR-3928-3p, hsa-miR-4776-3p, hsa-miR-6821-3p, hsa-miR-3691-3p, hsa-miR-4314, hsa-miR-519b-3p, hsa-miR-5589-5p, hsa-miR-548ab, hsa-miR-548ap-5p, hsa-miR-4537, hsa-miR-4476, hsa-miR-376c-5p, hsa-miR-3199, hsa-miR-6830-3p, hsa-miR-130a-3p, hsa-miR-337-3p,
hsa-miR-4318, hsa-miR-422a, hsa-miR-187-5p, hsa-miR-378b, hsa-miR-4445-5p, hsa-miR-4689, hsa-miR-4284, hsa-miR-548e-5p, hsa-miR-143-5p, hsa-miR-200a-3p, hsa-miR-6835-3p, hsa-miR-6881-3p, hsa-miR-5089-5p, hsa-miR-378d, hsa-miR-6876-5p, hsa-miR-5588-5p, hsa-miR-514a-5p, hsa-miR-6869-5p, hsa-miR-552-3p, hsa-miR-6738-3p, hsa-miR-548h-5p, hsa-miR-877-3p, hsa-miR-5089-3p, hsa-miR-509-5p, hsa-miR-6829-3p,
hsa-miR-3192-5p, hsa-miR-4480, hsa-miR-18b-5p, hsa-miR-218-5p, hsa-miR-653-5p, hsa-miR-4435, hsa-miR-4295, hsa-miR-4756-3p, hsa-miR-4484, hsa-miR-548am-5p, hsa-miR-5007-5p, hsa-miR-335-5p, hsa-miR-4749-3p, hsa-miR-6768-3p, hsa-miR-548ar-5p, hsa-miR-130b-3p, hsa-miR-7158-3p, hsa-miR-301b-3p, hsa-miR-8052, hsa-miR-1976, hsa-miR-4731-5p, hsa-miR-98-3p, hsa-miR-378e, hsa-miR-513a-5p, hsa-miR-6779-5p,
hsa-miR-6887-3p, hsa-miR-875-3p, hsa-miR-548ad-5p, hsa-miR-6741-5p, hsa-miR-6128, hsa-miR-3128, hsa-miR-597-3p, hsa-miR-19b-3p, hsa-miR-106a-5p, hsa-miR-606, hsa-miR-4768-3p, hsa-miR-1827, hsa-miR-576-5p, hsa-miR-590-3p, hsa-miR-18a-5p, hsa-miR-6868-5p, hsa-miR-759, hsa-miR-155-5p, hsa-miR-559, hsa-miR-4652-3p, hsa-miR-3143, hsa-miR-32-3p, hsa-miR-183-5p, hsa-miR-802, hsa-miR-4802-3p,
hsa-miR-7-5p, hsa-miR-4775, hsa-miR-4507, hsa-miR-378f, hsa-miR-194-5p, hsa-miR-4667-3p, hsa-miR-1247-3p, hsa-miR-182-3p, hsa-miR-1910-3p, hsa-miR-200c-5p, hsa-miR-375-3p, hsa-miR-6847-3p, hsa-miR-3182, hsa-miR-361-5p, hsa-miR-3187-3p, hsa-miR-548c-5p, hsa-miR-548ay-5p, hsa-miR-548ae-5p, hsa-miR-301a-3p, hsa-miR-519a-3p, hsa-miR-6789-3p, hsa-miR-4728-5p, hsa-miR-4324, hsa-miR-4438, hsa-miR-4477b,
hsa-miR-3941, hsa-miR-3663-5p, hsa-miR-3689b-3p, hsa-miR-6757-3p, hsa-miR-3915, hsa-miR-548aq-5p, hsa-miR-3166, hsa-miR-5787, hsa-miR-2115-3p, hsa-miR-141-3p, hsa-miR-6516-5p, hsa-miR-6753-3p, hsa-miR-6742-5p, hsa-miR-1302, hsa-miR-1273h-3p, hsa-let-7f-2-3p, hsa-miR-340-5p, hsa-miR-3064-3p, hsa-miR-2053, hsa-miR-6811-3p, hsa-miR-874-5p, hsa-miR-4720-5p, hsa-miR-548an, hsa-let-7a-3p, hsa-miR-3922-5p,
hsa-miR-3976, hsa-miR-4716-5p, hsa-miR-548c-3p, hsa-miR-7151-3p, hsa-miR-3689c, hsa-miR-4722-5p, hsa-miR-216b-5p, hsa-miR-942-3p, hsa-miR-4701-5p, hsa-miR-1227-3p, hsa-miR-7977, hsa-miR-378i, hsa-miR-378c, hsa-miR-149-3p, hsa-miR-6791-3p, hsa-miR-6503-5p, hsa-miR-1273h-5p, hsa-miR-454-3p, hsa-miR-548o-3p, hsa-miR-4418, hsa-miR-6858-5p, hsa-miR-302c-5p, hsa-miR-548w, hsa-miR-329-3p, hsa-miR-3680-3p,
hsa-miR-1323, hsa-miR-98-5p, hsa-miR-519e-5p, hsa-miR-6780a-5p, hsa-miR-4298, hsa-miR-34c-5p, hsa-miR-376b-3p, hsa-miR-590-5p, hsa-miR-8485, hsa-miR-6807-5p, hsa-miR-4799-3p, hsa-miR-548y, hsa-miR-181d-5p, hsa-miR-377-3p, hsa-miR-29b-1-5p, hsa-miR-508-3p, hsa-miR-548ak, hsa-miR-1261, hsa-miR-4328, hsa-miR-561-5p, hsa-miR-4279, hsa-miR-548o-5p, hsa-miR-5585-3p, hsa-miR-298, hsa-miR-3612,
hsa-miR-6131, hsa-miR-618, hsa-miR-219a-5p, hsa-miR-92a-2-5p, hsa-miR-1299, hsa-miR-575, hsa-miR-365b-5p, hsa-miR-3682-5p, hsa-miR-548j-5p, hsa-miR-6854-5p, hsa-miR-3124-3p, hsa-miR-5693, hsa-miR-95-5p, hsa-miR-548i, hsa-miR-3689a-3p, hsa-miR-378a-3p, hsa-miR-3158-5p, hsa-miR-650, hsa-miR-221-3p, hsa-miR-548d-5p, hsa-miR-5695, hsa-miR-203b-3p, hsa-miR-3972, hsa-miR-1304-5p, hsa-miR-383-3p,
hsa-miR-4715-3p, hsa-miR-6882-5p, hsa-miR-196a-5p, hsa-miR-3973, hsa-miR-515-5p, hsa-miR-216a-5p, hsa-miR-4533, hsa-miR-6793-5p, hsa-miR-6855-5p, hsa-miR-544b, hsa-miR-1304-3p, hsa-miR-6511a-5p, hsa-miR-6785-5p, hsa-miR-27a-3p, hsa-miR-6134, hsa-miR-548bb-5p, hsa-miR-6509-5p, hsa-miR-548s, hsa-miR-6771-3p, hsa-miR-362-3p, hsa-miR-1238-3p, hsa-miR-4646-5p, hsa-miR-6766-3p, hsa-miR-4735-5p, hsa-miR-152-5p,
hsa-miR-450b-5p, hsa-miR-6849-3p, hsa-miR-214-5p, hsa-miR-6747-3p, hsa-miR-7107-3p, hsa-miR-1228-3p, hsa-miR-5001-3p, hsa-miR-24-3p, hsa-miR-6499-3p, hsa-miR-6078, hsa-miR-4676-5p, hsa-miR-330-3p, hsa-miR-5186, hsa-miR-4738-3p, hsa-miR-548as-5p, hsa-miR-6883-5p, hsa-miR-376b-5p, hsa-miR-5006-5p, hsa-let-7b-5p, hsa-miR-542-3p, hsa-miR-208a-5p, hsa-miR-1200, hsa-miR-4755-3p, hsa-miR-4781-3p, hsa-miR-588,
hsa-miR-208b-5p, hsa-miR-3940-5p, hsa-miR-519d-5p, hsa-miR-619-5p, hsa-miR-124-3p, hsa-miR-30b-3p, hsa-miR-129-5p, hsa-miR-4789-5p, hsa-miR-4735-3p, hsa-miR-1202, hsa-miR-6776-5p, hsa-miR-6885-3p, hsa-miR-4771, hsa-miR-365a-5p, hsa-miR-627-3p, hsa-miR-495-5p, hsa-miR-4727-5p, hsa-miR-3165, hsa-miR-4799-5p, hsa-miR-455-3p, hsa-miR-548b-5p, hsa-let-7b-3p, hsa-miR-1292-3p, hsa-miR-4422, hsa-miR-4539,
hsa-miR-509-3-5p, hsa-miR-510-3p, hsa-miR-6509-3p, hsa-miR-511-5p, hsa-miR-6504-3p, hsa-miR-27b-3p, hsa-miR-1224-5p, hsa-miR-197-3p, hsa-miR-7106-5p, hsa-miR-5193, hsa-miR-6872-3p, hsa-miR-4638-3p, hsa-miR-193b-5p, hsa-miR-5579-3p, hsa-miR-1185-2-3p, hsa-miR-670-3p, hsa-miR-6884-3p, hsa-miR-449b-5p, hsa-miR-6514-3p, hsa-miR-3170, hsa-miR-875-5p, hsa-miR-4684-5p, hsa-miR-34a-5p, hsa-miR-548a-5p, hsa-miR-660-3p,
hsa-miR-4527, hsa-miR-507, hsa-miR-6790-3p, hsa-miR-449a, hsa-miR-32-5p
